# polyketide metabolic process

Organism: Homo sapiens
Source: Harmonizome dataset GO Biological Process Annotations 2025
Set type: biological process
Association: gene-biological process associations from curated gene annotations
Measurement: association by literature curation

The chemical reactions and pathways involving polyketides, any of a diverse group of natural products synthesized via linear poly-beta-ketones, which are themselves formed by repetitive head-to-tail addition of acetyl (or substituted acetyl) units indirectly derived from acetate (or a substituted acetate) by a mechanism similar to that for fatty acid biosynthesis but without the intermediate reductive steps. (Gene Ontology, GO_0030638)

Genes (10):
AKR1C3, CBR4, AKR1B10, SULT1C4, AKR1B1, AKR1C2, AKR1C1, AKR1C4, AKR1A1, AKR7A2

Link: http://amigo.geneontology.org/amigo/term/GO:0030638
